# P granule

Organism: Homo sapiens
Source: Harmonizome dataset GO Cellular Component Annotations 2025
Set type: cellular component
Association: gene-cellular component associations from curated gene annotations
Measurement: association by literature curation

A small cytoplasmic, non-membranous RNA/protein complex aggregates in the primordial germ cells of many higher eukaryotes. (Gene Ontology, GO_0043186)

Genes (26):
TDRD7, CARHSP1, ANKRD34C, HELZ2, HELZ, PIWIL2, MOV10L1, PIWIL4, TDRKH, TDRD5, TDRD6, TDRD9, MOV10, DDX3Y, MAEL, TDRD1, PIWIL1, ANKRD34A, PIWIL3, ASZ1, SNRPG, ANKRD34B, DDX4, EXD1, DDX3X,
HENMT1

Link: http://amigo.geneontology.org/amigo/term/GO:0043186
